Organism: Macaca mulatta
Source: Gene Ontology annotations
Aspect: molecular function
Evidence codes: IEA electronic annotation

Genes annotated directly: enables, IEA (4):
ABCE1, DDX3X, ENTPD4, ENTPD7

GO term: CTPase activity
Catalysis of the reaction: CTP + H2O = CDP + H+ + phosphate. May or may not be coupled to another reaction.
Identifier: GO:0043273
Synonyms: cytidine triphosphatase activity
Parent terms: is a ribonucleoside triphosphate phosphatase activity
